Organism: Danio rerio
Source: FishEnrichr library GO Biological Process 2018
Set type: genes annotated to a Gene Ontology biological process

Genes (9):
utp25, cxcr4a, phox2bb, foxd3, ascl1a, hand2, gdnfa, fscn1a, tfap2b

Gene set: sympathetic nervous system development (GO:0048485)
